(-)-Epigallocatechin gallate
Homo sapiens, DSigDB

Evidence: text mining of abstracts

Genes named with it (191):
- ABCA1: PMID 23989853, 23190501, 24410132, 21698494, 24444391, 24444391
- ABCG2: PMID 23784987, 20149610, 22583399, 23724859, 24588554, 23876835
- ACE: PMID 24668839, 22648092, 22389857, 25050143, 20056361, 20078079
- ACHE: PMID 22628156, 24392323, 23772105, 22074503, 20529413, 20699198
- ACKR5: PMID 21613676, 23084641, 23063595, 22843790, 22157544, 22645106
- ACSM3: PMID 23249430, 23249430, 24508265, 22257159, 20096012, 20096012
- AGT: PMID 20644550, 24334237, 24410132, 20100497, 22384133, 22322600
- AGTR1: PMID 22322600, 23485661, 23485661, 22349511, 21040737, 19879274
- AHR: PMID 20449727, 22867086, 19828881, 22820246, 23370448, 23210776
- AKR1B1: PMID 23714466, 21951062, 21538997, 21177307, 22505206, 24748933
- ALB: PMID 21081104, 23730744, 23330930, 24853265, 23231348, 23863773
- APP: PMID 19866470, 23662612, 20096749, 20096749, 23821040, 22219198
- ARSH: PMID 21821947, 22312252, 23649485, 23159470, 23069945, 21779561
- ATP1B1: PMID 23044092, 22936193, 23770099, 21098872, 21818690, 24590893
- ATP8A2: PMID 20586714, 23432591, 21647937, 22851007, 23840920, 22029866
- AURKB: PMID 24172299, 20156174, 23927948, 20140007, 22227267, 22503922
- BBS9: PMID 22265779, 23415138, 21487710, 20638503, 20235134, 22458965
- BCL2: PMID 19269153, 24584116, 21293955, 19815005, 23864881, 24072771
- BCL2L1: PMID 20480267, 24631135, 25100434, 20025854, 20971099, 21031621
- BDNF-AS: PMID 23466052, 23554028, 22211685, 24508265, 23344852, 22886603
- BORA (BORA aurora kinase A activator): PMID 21461240, 23805775, 24656388, 20356444, 22856131, 23138151
- CASP3 (caspase 3): PMID 20607746, 21696705, 23864881, 20826787, 23167183, 21391128
- CASP8: PMID 21698494, 20206613, 23030068, 23145928, 25100434, 24021570
- CASP9: PMID 20171161, 23615977, 24672637, 23665936, 24929515, 24962676
- CBL: PMID 23832484, 23770099, 23418723, 21902673, 24311544, 24259381
- CBX8: PMID 23867167, 22802668, 20522783, 21742039, 21948980, 23710216
- CCL4L2: PMID 23466460, 23084641, 23648402, 23616769, 21682898, 24967182
- CCL5: PMID 24691968, 23583902, 22887905, 21031629, 20032224, 24749396
- CCN2: PMID 22623392, 20002896, 23141425, 23817638, 24876174, 21953860
- CCR2: PMID 23063595, 21569764, 21569764, 20185287, 22961907, 20032224
- CD4: PMID 21401102, 21924708, 20035147, 22540016, 22811378, 22330060
- CDH2: PMID 23141445, 22827697, 23133483, 22957988, 23553645, 23553645
- CDK4: PMID 20074693, 20074693, 19819432, 22715906, 23884787, 20015867
- CDT1: PMID 24828476, 23483203, 23920278, 21302034, 22750388, 22750388
- CEACAM1: PMID 24904236, 22382203, 21431364, 21487492, 19962296, 20069278
- CEBPZ: PMID 21257259, 24343359, 24343359, 20606042, 21199169, 21199169
- CFB: PMID 23247713, 23601398, 24558800, 23793081, 24388560, 24999801
- CHUK: PMID 24044575, 22814742, 22367622, 22843013, 20828598, 22814642
- COMT: PMID 21445620, 20725062, 23493529, 20045338, 21736785, 21144097
- COX8C: PMID 21269535, 21075177, 23441213, 23107686, 21058188, 22563892
- CSF2: PMID 21861859, 23548906, 23548906, 22540016, 22540016, 21813917
- CSH1: PMID 22730927, 21495725, 21633405, 20627658, 21412692, 20088600
- CSN2: PMID 24670204, 24359816, 24359816, 21240841, 24054208, 23305484
- CXCR1: PMID 23996120, 22440854, 24423496, 20185287, 20032224, 20032224
- CYCS: PMID 23840920, 22771471, 23028481, 19967420, 23911347, 21948980
- CYGB: PMID 23920278, 20449727, 24479689, 21801144, 23698259, 24220226
- CYP2C8: PMID 21692342, 21692342, 20388359, 20449727, 22532034, 22532034
- DDR2: PMID 22178739, 21577281, 22762349, 23268789, 24679787, 22879598
- DECR1 (2,4-dienoyl-CoA reductase 1): PMID 20398620, 22475026, 21434871, 22209450, 22879598, 19628048
- DHFR: PMID 20393885, 24551237, 23863773, 21302360, 22480519, 22771471
- DNMT1 (DNA methyltransferase 1): PMID 24243545, 24009774, 24324066, 23201574, 23201574, 22415137
- DNTT: PMID 21292239, 23081870, 22687544, 21993466, 23449129, 19819432
- DYRK1A: PMID 23969234, 21135538, 23821040, 20513639, 22541285, 24453307
- EDN1 (endothelin 1): PMID 23702253, 23744813, 24334237, 20021702, 20021702, 21088673
- EGF: PMID 22418933, 23652054, 20435310, 23210776, 24846452, 24846452
- EGFR: PMID 21391127, 21274257, 23403595, 21810170, 19855084, 21742039
- ELF3: PMID 20702817, 23862225, 23313191, 22613332, 22201883, 22057492
- EPHB2: PMID 20522783, 24880525, 21902673, 20936703, 20049322, 21333557
- ERBB2: PMID 20826184, 23313796, 24154948, 20973802, 24498245, 20064716
- EREG: PMID 19782057, 23273462, 20049322, 24963805, 20013881, 20013881
- ESR1: PMID 21787284, 24170065, 21411498, 20049322, 24847310, 22662208
- F3: PMID 22860586, 22265533, 24056410, 22101170, 22075180, 20490691
- F9: PMID 24815751, 20514421, 20127255, 22574903, 22473647, 22473647
- FES: PMID 24879560, 21835257, 22785469, 22753716, 22753716, 22753716
- FEZF1: PMID 20582699, 23979827, 20884071, 22101466, 22037569, 22887153
- FN1: PMID 22639915, 23141425, 23817638, 20527725, 24768660, 21170718
- FOXO1: PMID 21902673, 23515587, 20596890, 23533577, 19887561, 22715906
- G6PC1: PMID 22980902, 22714554, 20833236, 23453307, 21035531, 21035531
- GCG (glucagon): PMID 21929838, 21929838, 24015698, 24400998, 23201840, 24614112
- GCK: PMID 24072771, 22044694, 21067181, 21629831, 21134073
- GFAP: PMID 23831998, 24005799, 22527634, 22570178, 22964138, 23299475
- GINS1: PMID 21605850, 21434437, 21434437, 22900152, 21750518, 24011231
- GLI2: PMID 21485870, 22964087, 22687483, 23316782, 21422711, 23840454
- GP6: PMID 23347681, 21554810, 21764281, 23333095, 22377900, 22858201
- GPX1: PMID 22434485, 22416977, 23822637, 24072511, 21892831, 21111587
- GTF2A1L: PMID 22715783, 22560487, 21661094, 20355373, 23465413, 23280648
- GYPE: PMID 21484808, 21484808, 20666626, 21466813, 21466813, 24844450
- H2AX: PMID 22429326, 21134073, 23333498, 23402862, 21455577
- HBB (hemoglobin subunit beta): PMID 22434485, 21649457, 21486001, 21792822, 21718067, 22181074
- HDAC2: PMID 23476753, 24324066, 23322423, 23593078, 21798853, 24518414
- HEBP1: PMID 22480519, 21499987, 22037513, 22367622, 23370395, 20442725
- HMOX1: PMID 23025298, 23025298, 23092324, 22160325, 24904236, 20388101
- HSD11B1: PMID 20094802, 22378329, 21715508, 24559192, 23936611, 19762215
- HSPA4: PMID 23345393, 20388101, 22108204, 22020114, 20709476, 24846452
- HSPB2: PMID 23863984, 20644550, 22116673, 22116673, 21743966, 21766215
- ICAM1: PMID 21294935, 21294935, 22101284, 23098466, 20487003, 20487003
- IDE: PMID 21139228, 22382326, 22100846, 24251870, 23266283, 24307060
- IFNG (interferon gamma): PMID 20496858, 20723701, 19903515, 23276926, 21309000, 21925162
- IGFBP1: PMID 21288028, 24847310, 23747345, 24008975, 22749181, 24219356
- IL10: PMID 23701568, 21144096, 23566059, 23566059, 23816049, 20175943
- IL18: PMID 23226309, 24746834, 22050122, 21291499, 21641991, 22005428
- IL1B: PMID 20338103, 20108331, 19748608, 23689555, 20332009, 21682898
- IL2: PMID 21401102, 20463297, 23219580, 20534878, 22323768, 22330060
- IL27: PMID 23952319, 23441749, 20067801, 20067801, 23133493, 23395625
- IL3: PMID 22323768, 22919439, 24239847, 23840454, 24728078, 22743246
- IL4 (interleukin 4): PMID 21684134, 23816049, 23701566, 20496858, 22836623, 22342543
- IL6: PMID 21659904, 20864555, 20463297, 21861859, 21294935, 24215203
- INS: PMID 22537475, 22333569, 23107706, 20959857, 19713090, 22333133
- IRF6: PMID 24215203, 23821823, 21036589, 22860586, 24777404, 20860968
- IRS4: PMID 22191431, 22191431, 22442749, 22843013, 24259392, 21206533
- ISYNA1: PMID 22652788, 20860968, 21189167, 23543313, 23233037, 22611435
- JAG1: PMID 23900621, 23636906, 20506079, 23525843, 20730438
- KAT5: PMID 21776460, 21776460, 19762215, 22172068, 23316782, 19783251
- KEAP1: PMID 22367622, 20368435, 19940992, 22377900, 23963778, 23963778
- LCN1: PMID 22264130, 22745039, 21978132, 24525834, 24281664, 24855377
- LDHA: PMID 21149622, 22381400, 22521723, 24904236, 20645828, 20336028
- LEP: PMID 21949907, 23323826, 24410132, 20605696, 22871059, 23078520
- LINC01194: PMID 23093401, 21736785, 23271615, 21554810, 22017960, 20673376
- LIPE: PMID 23431242, 20655714, 21569430, 21694670, 24069055, 23981401
- LNPEP: PMID 22998665, 22409724, 22409724, 23205879, 23520540, 23581513
- LPL: PMID 21852083, 23992224, 23001493, 24655494, 21569430, 24069055
- LYZ (lysozyme): PMID 21985858, 23782759, 23411286, 19680766, 23219698, 20977937
- MAP3K1: PMID 20830699, 19576746, 22583931, 22495985, 21318151, 20550744
- MAPK3: PMID 23219580, 24691968, 21648068, 23190501, 20830699, 20830699
- MMEL1: PMID 22371737, 21197537, 21897038, 21134332, 22645106, 22075180
- MMP1: PMID 24215203, 24602819, 23912478, 20465664, 23199735, 23199735
- MMP2: PMID 21695711, 23805527, 22522122, 24988639, 23483060, 24491902
- MMP9: PMID 21763106, 24353864, 24353864, 23578611, 24220494, 22941057
- MPO (myeloperoxidase): PMID 24815751, 22836624, 21548634, 21889055, 21985858, 22416696
- MRPL23: PMID 24171120, 22432798, 20026050, 21443877, 19895818, 22732354
- MTG1: PMID 23631490, 24464784, 21498061, 20057137, 21964320, 20708377
- MTOR: PMID 20072929, 24853714, 20709418, 23094526, 23905648, 22648092
- MTR: PMID 21827937, 22022398, 24311441, 21207142, 22020144, 23026980
- NDUFA5 (NADH:ubiquinone oxidoreductase subunit A5): PMID 22475026, 21318009, 22214982, 21924889, 21571040, 24048922
- NELFCD: PMID 23701566, 20496858, 22020144, 23064699, 19903515, 21307292
- NFKB1: PMID 23747884, 19897286, 20628004, 20175943, 20522276, 20665470
- NFKB2: PMID 21525624, 22652788, 22322481, 24606444, 21919842, 23543313
- NONO: PMID 21750208, 21750208, 21641991, 24152092, 20955751
- NSG1 (neuronal vesicle trafficking associated 1): PMID 20553906, 21633670, 20686382, 22552582, 24847310, 20444544
- OPTN: PMID 19597830, 19597830, 22685620, 22685620, 23774969, 20487003
- PAK3: PMID 22552582, 22114073, 21199169, 21199169, 23285096, 21468543
- PALS2: PMID 22190244, 20108331, 22716294, 23938259, 21688009, 22422705
- PARP2: PMID 22465729, 21946009, 24632332, 22181980, 21596068, 20828598
- PCNA: PMID 23122108, 24072771, 22856131, 23081870, 23543313, 24511000
- PGP: PMID 24200995, 23357370, 24672637, 23201840, 23302496, 22043989
- PHETA1: PMID 22730927, 23522797, 24549255, 23548906, 24670121, 23106349
- PI3: PMID 24202195, 23515587, 22254000, 20024934, 24032351, 21170718
- PLAT: PMID 21480506, 22321596, 22321596, 22191431, 24342782, 23385063
- PLAU: PMID 24220494, 23344852, 22827697, 22144737, 21981000, 21874261
- PLXNA3: PMID 21448304, 25053024, 22000580, 22733001, 21632963, 22564630
- PML (PML nuclear body scaffold): PMID 23930007, 22707304, 23291280, 23030068, 24041220, 24586264
- PNPLA3: PMID 21949907, 22246619, 22362099, 23514230, 20605696, 23078520
- POLD4: PMID 23190501, 20522276, 24444391, 22618201, 23892041, 20546800
- PON2: PMID 23908863, 23936611, 21879099, 22964087, 19762215, 22172068
- PPARG: PMID 23805527, 20830241, 20021702, 22748601, 21671856, 23638734
- PRDX2: PMID 21561162, 22387574, 24977222, 23358249, 22371737, 19544374
- PRRT2: PMID 22257159, 21776468, 22100846, 24421757, 22758638, 23870286
- PRSS3 (serine protease 3): PMID 20610177, 21417588, 20476739, 23064525, 21936496, 23167584
- PTGS1: PMID 23441213, 23441213, 23333095, 20804828, 23689555, 20955151
- PTK2B: PMID 20417490, 24682883, 21620684, 20550744, 23755222, 24148349
- REXO1L1P: PMID 21172412, 21955812, 23822143, 23368282, 23194532, 23098525
- RHO (rhodopsin): PMID 20102149, 24298342, 24392323, 24777404, 20663029, 22974415
- RNASEH2A: PMID 21480506, 20842028, 23096708, 24343902, 23912478, 23912478
- ROS1: PMID 20455581, 22792417, 23192437, 22419423, 21434871, 21924708
- SELE: PMID 22899103, 23519910, 24990275, 21411607, 22205309, 21601209
- SERPINA1: PMID 22833520, 21078381, 24174951, 20554899, 19840838, 19856314
- SERPINB2: PMID 20061381, 20061381, 20514421, 22229524, 22321596, 22144737
- SETD2: PMID 24558360, 22138393, 20830241, 24965403, 22367292, 23638734
- SGSM3: PMID 22254000, 20024934, 21056074, 22922035, 20025854, 24050715
- SIRT1: PMID 23881751, 24069505, 24551237, 22796566, 20450879, 24009774
- SLC17A5 (solute carrier family 17 member 5): PMID 20889321, 23515587, 22203864, 23140911, 22791934, 23600144
- SLC25A20: PMID 21434871, 22728896, 21818690, 24251870, 20158903, 20099825
- SLC26A1: PMID 20116658, 22037513, 20554899, 20554899, 21766215, 24378064
- SLC2A2 (solute carrier family 2 member 2): PMID 24656388, 24236070, 20145981, 23361943, 20564476, 22935346
- SLC2A4: PMID 24656388, 20561944, 21776468, 21554810, 22330066, 21569430
- SLC7A1: PMID 23896702, 22416977, 21148201, 24508265, 23122606, 22564347
- SNRPB: PMID 22633923, 21924896, 23895784, 20678864, 20036054, 24171419
- SOD1: PMID 23122606, 24419046, 23510587, 23821040, 22325177, 22203864
- SREBF1: PMID 21945192, 23349077, 20943752, 24060217, 23529981, 23529981
- STAT3: PMID 23548906, 22522122, 22020144, 23064699, 24239847, 24634598
- STK11: PMID 22771471, 23349077, 23349077, 23244544, 23244544
- TAOK1: PMID 21480506, 21698451, 22480519, 24746834, 22843790, 22611435
- TCOF1: PMID 22413845, 24069935, 22000973, 21411498, 20459048, 20459048
- TIMM8A: PMID 24777404, 20682977, 23201840, 20419137, 22350026, 20074931
- TIMP2: PMID 22144737, 20438794, 24129183, 23446555, 20446926
- TLR2: PMID 21320497, 21291499, 22684779, 22684779, 24152092
- TLR4: PMID 20511545, 23684133, 23684133, 23431242, 24457123, 21291499
- TNF: PMID 22670643, 21861859, 24794014, 23821823, 19597830, 23084641
- TNFSF10: PMID 20508968, 20336028, 20861738, 21933852, 23352978, 22406996
- TOLLIP (toll interacting protein): PMID 20511545, 21320497, 19940992, 20877565, 21488180
- TP53: PMID 23483203, 21480506, 20553906, 20826787, 22202062, 22573016
- TP73: PMID 21633670, 23201574, 20074931, 22412883, 25100434, 20442318
- TRAPPC9: PMID 22927654, 20444311, 20888740, 24583869, 22000580, 22221545
- TSC1: PMID 21775529, 23448446, 21177307, 24935565, 22552582, 24847310
- TTR: PMID 22620965, 21740906, 22253829, 20565072, 22819819, 23225009
- TYR: PMID 22967592, 22179541, 23572768, 22146709, 24853561, 21302360
- VCAM1: PMID 20487003, 20487003, 20605696, 21134332, 21134332, 22142871
- VEGFA: PMID 23646788, 22974425, 23864881, 22279137, 22985875, 20460537
- VIM: PMID 21139228, 23141445, 24251870, 22229524, 22957988, 23553645
- WDTC1: PMID 21729567, 22371737, 24122080, 22079166, 22128221, 22956389
- XDH: PMID 25036964, 21983805, 24059224, 23634787, 20117080, 21656419
